GO term: negative regulation of non-canonical inflammasome complex assembly
Species: Bos taurus
Database: Gene Ontology annotations
Description: Any process that stops, prevents or reduces the frequency, rate or extent of non-canonical inflammasome complex assembly.
Identifier: GO:0160076
Parent terms: is a negative regulation of protein-containing complex assembly; part of negative regulation of inflammasome-mediated signaling pathway
Regulates: negatively regulates non-canonical inflammasome complex assembly
Aspect: biological process
Evidence codes: IEA electronic annotation

Genes annotated directly (1):
- OGT (O-linked N-acetylglucosamine (GlcNAc) transferase): involved in, IEA
